Gene set: sca2
Species: Homo sapiens
Database: Harmonizome dataset GeneRIF Biological Term Annotations
Set type: biological term
Association: gene-biological term associations from literature-supported statements describing functions of genes
Measurement: association by literature curation

Genes (7):
- APOE (apolipoprotein E)
- ATXN1 (ataxin 1)
- ATXN2 (ataxin 2)
- ATXN3 (ataxin 3)
- LY6E (lymphocyte antigen 6 family member E)
- TBP (TATA-box binding protein)
- ZNF350 (zinc finger protein 350)
